Organism: Homo sapiens
Source: Rat Genome Database disease ontology annotations
Evidence codes: EXP inferred from experiment; IAGP association of genotype and phenotype

Genes annotated directly (6):
- ADAMTS2 (ADAM metallopeptidase with thrombospondin type 1 motif 2): IAGP from ClinVar PMID:25741868
- GLMN (glomulin): IAGP from ClinVar PMID:25741868
- HRAS (HRas proto-oncogene, GTPase): EXP from CTD; IAGP from OMIM
- NRAS (NRAS proto-oncogene, GTPase): EXP from CTD; IAGP from OMIM; IAGP from ClinVar PMID:10821536; 2 more
- PTCH1 (patched 1): IAGP from ClinVar PMID:25741868
- SMC1A (structural maintenance of chromosomes 1A): IAGP from ClinVar PMID:17273969

Disease: large congenital melanocytic nevus
A skin disease characterized by the presence at birth of a pigmented skin lesion composed of melanocytes of more than 20 cm in projected adult diameter that has material basis in somatic mutation in the NRAS gene on chromosome 11p15.5.
Identifier: DOID:0111359
Synonyms: CMNS; congenital melanocytic nevus syndrome, somatic; congenital pigmented nevus; Giant congenital melanocytic nevus; GIANT CONGENITAL PIGMENTED NEVUS; giant pigmented hairy nevus
Parent terms: is a physical disorder; is a Skin Neoplasms; is a Pigmented Nevus
